activin ab complex
Homo sapiens, Harmonizome dataset COMPARTMENTS Text-mining Protein Localization Evidence Scores

A nonsteroidal regulator, composed of two covalently linked inhibin beta subunits (sometimes known as activin beta or activin/inhibin beta), inhibin beta-A and inhibin beta-B. (Gene Ontology, GO_0048183)

Set type: cellular component
Association: protein-cellular component associations from automated text-mining of biomedical literature
Measurement: association by text-mining

Genes (103):
INHA INHBA INHBB FST ACVR1B ACVR2A GREM1 ACVR1C FSHR STC2 TGFB1 GDF9 TNFAIP6 IGKV1D-42 CSGALNACT1 EIF5A2 SLC15A2 GNRHR ACVR1 FOXQ1 KCNN2 SERPINB2 FOXL2 CYTL1 EGR4
ORM1 CCT2 GNRH1 OMD SHBG EHF BAMBI HES2 AMH HAS2 CCN1 LEFTY2 FSHB ECI2 ST6GALNAC1 ACVR2B SOX11 SIX5 NBPF8 BMPR1A FHL1 RGS5 TSKU BMP15 MYCN
OAS1 EREG CPD GADD45G DDX1 SMC6 DKK1 GSTM3 MGP IFITM2 DIO2 BTG2 NPAS4 NFKBIZ ALOX12 AKAP12 ACD BMP4 TGFA SMAD2 BDKRB1 IGFBP7 CXCL1 CCL7 PER3
PAEP SMAD3 LHB LRP8 GADD45B DUSP6 LPIN1 LEP EN1 IL11 SNAI1 DLX5 TGFB2 HSD3B1 LIFR BMPR1B EIF5A BTC DSC2 OXT PCSK6 NR4A1 NBPF10 ACTR2 FKBP5
CLDN11 CXCL10 SOCS2
